HNRNPCL4 (Homo sapiens): relations recorded in curated interaction databases

HNRNPCL4 interacts with AURKB (BioGRID) [PMID 31586073]; CIT (BioGRID) [PMID 31586073]; DYRK2 (IntAct) [PMID 32707033]; RPL4 (BioGRID) [PMID 35271311].